Gene set: Myeloid and Lymphoid Neoplasms with FGFR1 Rearrangement
Species: Homo sapiens
Database: Enrichr library DisGeNET
Set type: genes associated with a disease
Resource: https://www.disgenet.org

Genes (17):
ACVR1 FGFR1OP2 PRRT2 CCP110 CHTOP CUX1 TRIM24 MYO18A CNTRL RUNX1 BCR KIT FGFR1 CEP43 ZMYM2 CDC42EP1 GRB2
